LDB1 (LIM domain binding 1) (part 1 of 2)
Homo sapiens, TFLink, small- and large-scale evidence

Targets (5344):
WDR82 MYEOV ZNF169 PRKDC SIN3B ATXN7 ZNF764 RHD RDM1 CCDC186 ZNF776 ERBIN TBX18 MTA2 ATF7-NPFF ASB6 PCMTD1 ZSWIM9 ASCC2 ANGPT4 KLF13 ADAM22 GNG7 FRS3 YES1
MED19 TM9SF2 NECAP2 OR5M1 KDSR SOBP MTCP1 RABL3 DPF1 RPS20 SRCAP PPP2R5C MCM2 SMAD2 RPS29 SDHC NEURL2 RPA2 LETM2 POR FAM227A CAAP1 SLC25A30 ATP6V0E2 DIS3L
NR2C2AP ZSWIM4 TMEM8B GUF1 EMC3 UBOX5 CEP89 NT5DC4 LRG1 RBM22 TP53INP2 BNIP2 MRPL39 RFK EPS15L1 P3H1 AUNIP METTL15 CCDC9 ADORA3 SLAMF7 DYRK3 PROCR COG1 DNAJC27
MRPL16 ARL8B CSNK1G1 MDN1 BCAT1 SLC38A2 MRPS31 TNNT2 ICMT VCF1 ZNF331 UBR3 RNF43 IDI1 ENKD1 RB1 ZBED11 EIF2B1 POLR2H CEP63 LARP7 ZNF408 CATSPERG CPT2 CDC26
MMP23B CLBA1 TRIP6 NAA15 FSD2 PSME3 ZNF304 CFAP99 NCBP2L DAAM1 DNAAF3 HCLS1 COG2 DHX16 REST FAM222A WDR6 LARP1 APOL6 CPEB4 SPTBN4 VPS11 NFATC2IP RSU1 FAR1
FKBP3 CEACAM4 UBXN2A WWP2 RPS15 FBXW5 CR1L MAP1A ZNF641 RAD18 SDHA TLR1 BORA F2RL3 LRP11 ATP5PF GDPD1 HOXA11 NELFCD ANKRD16 FBXW8 SUPT3H ANAPC5 DTD1 SUGT1
BCL2L13 PHF3 PCBP4 ZBED5 AAR2 PPP1R12B DNAJB4 SNRPB2 SMUG1 WSB1 CECR2 PARS2 KLHL38 THRAP3 SLC39A11 RNF31 GTF2F2 ANXA3 PARL ZNF614 MRM3 HEMK2 MXI1 FASTKD1 SLC36A1
EIF4A2 GABPB2 DBR1 RNF115 GEN1 SLC9D1 MAPK14 CAMP ITGA9 CCDC9B MRPS16 ANKRD26 TMEM209 ACAA2 TAMALIN MCM10 PNPT1 CHUK NDUFAF3 AAAS FASTKD2 NKAP HNRNPUL2-BSCL2 CATSPERE WDFY1
RGS18 ITLN1 DGUOK EEF2 ATF4 HECTD3 CLEC7A ST8SIA5 SLC35A2 SH3TC1 TMEM74B WARS2 PTPN23 CIDEB SYK DNAJC8 COLGALT1 UQCRQ NMRAL1 CIMIP5 ITGA2B GCLM ARF1 PIK3R2 RACGAP1
TREX1 DCAF4 DZIP3 RAP1GAP2 TCP11L1 MED8 ZBTB11 RMND5A ACOX3 TMEM43 SGSH MMS22L OR8B8 KLHL26 CTSA HRAS SEC61A1 ACACA HYLS1 MCM3 SRGAP3 CSNK2A3 CSKMT DNAJC21 CENPU
C20orf203 EPSTI1 ESS2 NACC1 CDK17 ORMDL2 PSKH2 MACIR TMPRSS12 MZF1 TMEM33 ACOX2 SLC35D3 MRM1 CPSF4 HCCS ACVR2B COG3 EPHA7 POP1 ZNF264 MRPS23 ADNP2 CNBP CALHM2
DIS3 MARCHF4 CMPK1 LYSMD4 CPAMD8 NISCH SHISA5 ZNF620 PHRF1 DPH3 PLBD2 MFN1 EDEM2 RPL36 KDM1A SMPD1 SAXO1 MCM6 LYRM7 IFT122 DPH2 CLPTM1L SH3TC2 RAB1B TATDN1
ELOVL3 TMEM160 RAB8B SLC25A40 RNF212 NDUFC1 ZNF689 ST3GAL3 MRPL45 PLD3 SOCS4 EXT1 HYI FAM220A HSPA1A SLC26A9 HSPBAP1 ZBTB40 IFI16 HSDL2 ESRRA DEDD2 UPP2 ERN1 TNIP1
KLHL18 GLRX3 VGLL4 NELFE CD53 PTPRH SENP1 ULBP2 LY96 RPL21 RCN2 RAB5C NDUFAB1 RNF149 PRELID1 GTF2B CANT1 PRKAB2 CRLS1 NEK4 CYBC1 GPHRA PDE1B EPM2AIP1 PCLAF
YEATS4 FOCAD CCP110 DEPP1 ZNF165 TBL2 RNF7 NFXL1 ATP1A1 EPS15 DDX51 KANK3 INTS6L GNPDA2 GET1 CISH HJV PHF5A EED NDUFAF2 KDM3A MOK RABIF KBTBD6 DDX3Y
TUBE1 EIF5B ATP5MK FBXW7 ACTR3 DTYMK PIGS JMJD1C SGTA YTHDF1 IMPG1 SNRPA1 POLR2E OGDH DIP2A KRR1 FANCI RPL34 RAB18 HSPH1 RFPL2 MTMR12 RPL14 DACT3 HSD17B10
EEF1A1 FLCN CFAP418 NCOA4 EHF REC114 ASNS SIPA1L3 TRPM8 BTK FDPS GSTO1 CD300LB ERICH1 FAM193A TRIM46 CLPP RBM23 CDKN2D TRABD2A NUP98 RD3L ECHDC2 ZFAND2A ANKHD1-EIF4EBP3
WFDC3 SREK1 EDNRB ESYT1 HTRA2 ING1 CNNM2 TTLL13 TRAPPC14 CCNE1 DNAJB9 PTGES3 TENT5B VKORC1 H1-0 TANGO6 DERL1 ZFAND6 BEND3 FAM53B EIF4A3 ZNF519 MSTO1 CHAF1A ADORA1
CCL4 SCAMP5 CENPH RIPK2 POFUT2 IMMT FNIP2 SNRPC AQP10 TMEM14C YIPF5 SPON2 TMEM167B PPCDC KIN NUDT6 COIL TRMT10A C1QTNF6 ELOVL6 CFAP410 MNDA RFWD3 EXOG GABRE
HEXIM2 NFE2L2 TRMT112 SLC35A3 G6PD DMAP1 UHRF2 POLR2B RUBCNL TOPORS GLDC RNF114 RGS14 INHBA COPS7A TMX2 TMED2 CHLSN STT3A DBF4B AP2M1 ARL4D PATZ1 STX7 ARFGAP2
ATPSCKMT SDSL DNASE2 OIP5 KIRREL3 ARF5 NUDCD2 DUSP7 SPEG SYNM RAB5B NDUFA2 EIF3G H2BC13 PCNP ZNF223 PMM2 ABHD16B WDTC1 BMP5 ZNF526 TAOK1 HNRNPR STEAP4 CCL11
RHOB MRPL15 NHP2 LRATD2 NCBP2AS2 MRPL3 CRELD1 UTP11 PIKFYVE GLE1 CEP55 DCTN4 AHCYL2 CENPT GALM FCHO1 PLAU OSCAR ARHGAP9 ZNF799 DNAI4 RXRA SNRPD3 STRIP1 ZC3H18
UBE2Q1 WDR53 SLC49A3 IL11RA ORMDL3 MST1 EDEM1 KIF11 C2orf68 MARCHF8 OCSTAMP STPG2 GRK6 SLPI CYB5A PPP2CA POMGNT2 RBPJ GET3 C1D NUCB1 PCBP2 SEMA6B CD55 AATF
SNX32 B9D1 CCDC14 CPS1 IQGAP2 PTPRE CCR3 ZNF514 HMGB1 CASP10 ZMAT2 RNF26 ASPH PBX1 CCHCR1 DIAPH1 KANSL2 BBS5 KCTD2 RABAC1 C5orf24 HYPK SSR1 UBE2Q2 ARHGEF17
USP3 MSMO1 C2orf69 PCDH9 FITM2 GNAI3 PGBD4 PDZK1IP1 RCAN1 BUB3 TMEM131L KPNA4 UIMC1 LRRC39 PMFBP1 TRIM6-TRIM34 DNTTIP2 NR1D1 IFT172 HSPB9 HMGCL TXNDC16 SATB2 ATXN3 CBR3
OSM AKIP1 AAK1 PLEKHF2 P4HA2 CDC5L TTC24 KLF3 BRD2 CHST7 SATB1 VAPB GMPR ASGR1 OSGEP PABPN1 IDS MAN1A2 FBF1 KCNG1 MCM8 HNRNPH2 DDHD2 CREBRF SGO1
CD19 MSRB1 TAF3 APEH SMARCC1 PSME2 ABHD2 SNAPC3 TBC1D17 MYADM B4GALT5 LRRC71 VAV2 TULP2 SLC15A4 CETN3 TUT1 VPS36 ASB8 EIF4A1 SREK1IP1 PTEN MTERF4 ABHD12 NF2
TUBG2 EML1 TMEM223 METTL16 TADA2B IRF1 SF3B5 ZNF74 CNOT3 CFAP70 NUP43 POC1A BLTP1 FAM149B1 INO80B-WBP1 NAPA EXOSC9 MAP3K20 PXMP4 TGFB2 GTF2IRD1 TNPO3 FNBP1 UBA52 SEC14L1
SH3GLB2 WDR62 PEX12 BAHD1 KCP C5orf34 SLC3A2 SACK1F MIEF1 ADGRF3 NLRP12 ABCA6 OMA1 ING5 LHFPL5 CCDC43 AKAP17A C2CD3 EDEM3 ARID3A DDX49 DRC4 RPS10-NUDT3 PPIH CFAP221
UQCR10 PDHX ASAP3 ATG2B PHC2 EIF2B3 SV2A DRAXIN DUSP5 ARG1 GLB1 AKNA UBE3D ITK CCDC6 OR6N1 CCNL1 SNX3 TCF7L1 TAF4B PUS7L AP4M1 ODAD4 SEC62 CCDC27
RREB1 LIN37 PRIM1 USP8 CYTH2 EIF2D DIPK2A STK32C NUDC CDC45 TTC39B ZCWPW1 PACC1 GATAD1 DNAAF4 HSPA13 ABHD14B ZNF19 WWTR1 ARF4 RPL17 SSH2 RARA HSPD1 ALOXE3
TTC7A EHBP1 OR5AR1 DOCK2 CWC15 LILRA1 ZNF740 APOBEC3H ZNF414 RAF1 GCHFR CUTA RBM15B PDE4A SLC2A11 POLR3C POLR1E ABCB9 GOSR1 AP3B1 SMOX DAO SYCE2 PNO1 CHPT1
PRPF38A MBD6 ENDOG GOLGA8A SIX5 AP4E1 TMX4 MTTP ORAI2 MGLL GINS3 CBFA2T2 KLF1 CCDC175 UPF3B ZNF441 HNRNPA1 AMN1 XTBD1 CTSV DDX50 B3GALT2 PBX4 RC3H2 HGS
COMMD4 ATP5PB CCDC187 SMPD4 GATAD2A IDE ZFP90 NFE2L3 HOXA5 PCTP TTBK2 MRPS21 MPND SH2B1 ACP6 APIP FH CCDC66 GAB1 NKX6-3 YTHDC1 XBP1 METTL13 METTL3 CNOT12
TMPRSS11F RAB39A IZUMO1 U2SURP CD244 CLK2 CNPPD1 UMAD1 BRK1 CLSPN SLC7A11 CEP192 KATNAL1 MIEN1 NDUFA12 ZNF484 FFAR3 SEC23A CTTNBP2NL USP48 FDX2 SNAPC1 KLHL21 AKAP13 IARS2
PDPR HOMER2 SLF2 SERTAD1 LMNB2 SF3A1 SAE1 UBTD1 POLR3A MACO1 AKAP1 CCDC77 LRRC40 RARRES1 MRPL18 MEGF8 TRIM9 HAPSTR1 BOLA1 TMEM245 TRA2A MRPS25 C12orf76 HNRNPC RPGRIP1
MITF KDM3B CCDC88C FBXO38 PJVK ZBTB10 ARL17A PRKAB1 NAA16 ARG2 POC1B SCRN2 CCNB2 HAX1 STAU2 HAUS6 CDC25A UBE2F-SCLY DDX23 CDK5RAP2 TGFBR2 GMEB2 H2BC9 TRAPPC1 CTSC
ARRDC2 LOC730098 PCYT1A DCAF17 SPMAP2L SERINC4 ENHO GBA1 APOOL ERICH6 ZNF879 DGCR6L PACRG TRIM28 TCEA2 SLFN12L PEX19 TRIM38 L3MBTL1 C17orf107 NSL1 SLC25A17 PLGRKT MLF1 PRRC2C
EIPR1 E2F6 CYB5R4 RHAG FBRS PHB2 TMEM186 SLC41A1 CHD8 CNOT6 LRRC75A KCTD10 STXBP4 UBE4A EP400P1 TPBG TIGD1 ARHGAP26 SLC35F5 ZC4H2 DDIAS AGBL2 DYNLT1 C6orf52 ATXN7L2
LIAS PPIL3 RPAP3 HPS6 SSR2 RAB2B USP21 CABIN1 CDK5RAP3 XPA RNF216 CBLN3 AFG1L NEDD8 SLC68A1 C5orf15 TMX3 ACTB RAMAC MECP2 ZNF606 RICTOR IFI6 MAGI3 EEPD1
OR4D2 SLC14A1 MRPL38 THEM4 WASHC3 SMC3 MFAP3 C1QL4 RRP1 LAPTM4A MED23 SLC16A7 NCOA1 NCOA3 HSPG2 CPSF3 ATL3 HSPB1 IPO13 LIPH EFHC2 MFF PDE12 KMT5A ZMYM4
H2BC15 ZNF451 PANK3 BNIP1 SLC10A4 PRR13 SPSB2 TNPO2 PFKFB2 LSM10 ZNF276 ORC1 PLEKHA7 GNA13 METTL8 ZNF611 MYO1B API5 TLCD3B KLF10 CLCN3 BCL2A1 STAP1 ACADL GPR132
TNKS OTUB2 CEP128 CLCC1 GDI2 CCDC7 UBR5 MTRNR2L1 ACAA1 ATP5MC1 HDGFL2 NAE1 PPP4R1 LTV1 SZT2 VWA5A IER2 SEC24D KRTAP5-11 P2RX1 NPTN FAM162B PKD1L2 SLC35A4 OR51B4
NPC2 ISLR2 PGAP3 CRPPA KATNBL1 PHACTR4 TMEM204 KRCC1 NCBP2 GPATCH11 TAF10 ANKRD10 OTUD3 UTP20 SPRY1 INO80 TBC1D12 RRAGC TFAP2A LRRC63 WDCP DCTN3 C19orf44 ZBTB22 TAF4
U2AF2 HMBOX1 GSTM2 DOLPP1 SLC75A1 ABCF3 CIAPIN1 CDKN1A NIPSNAP1 SHPRH AKR7A2 CCDC127 SLC16A10 ADCY7 HOOK2 PALM3 ZNF670 KAT7 TXNDC12 CD163 CYB5D2 TCERG1 RPL9 PCDHGC3 CAMTA2
NR1I2 ATPAF2 ASNSD1 CREB1 SGO2 TPRKB MRGPRX1 RPL11 NHERF1 SF3B1 EAF2 PITX3 FADS1 DENND4B EIF2B2 PRR19 ATP6V1G1 MMP15 GLRX5 MYO1D NDNF TATDN2 CWF19L1 RPL36A-HNRNPH2 C1orf198
RUSC1 TIMM21 AKR1B15 TDP1 LAMP1 ZNF721 TFRC DAB1 NAPEPLD WBP1 CCT2 PIH1D1 KRTAP10-6 RELT SYCE3 OR13G1 SEPTIN6 NKAIN4 ANKRD27 LONRF2 NDUFA8 SERP1 KBTBD3 RBM39 ZNF175
FANCG TEAD4 TSPOAP1 SYNCRIP RFX8 RNF151 RER1 FAM120B MRPL1 POP7 MARS1 PRR4 UBE2D3 AIRIM ZACN CALM2 DRC2 LRRC7 CNIH4 USP19 AHSP TXNL1 PWP1 FBXL3 KNL1
PPP1R8 PNRC2 KCNN4 ERP29 TAS2R5 SMARCAL1 CPA3 RNF135 PDCD2 H2AX ARHGEF18 ETHE1 CENPB USP15 ANTXR2 TMEM217 SDHAF1 CSMD3 TRMT2A ZWINT SULT2B1 RPL22 CCT6A CRLF3 WNT10B
ZRANB3 MLH1 TLR9 TLCD4-RWDD3 TOP2A URGCP LONP2 CDC40 KLHDC8B VTA1 GPRC5C PPP1R12C BCL7B FCAR ZNF75D SLC30A5 CHIC2 SYT17 OTUD7A APOBEC3A FOXO6 MTRES1 GDPGP1 MAN2C1 CCNK
FAM13B SCLT1 GPD1L UTP25 BOD1 STAC3 CAPN7 SMC1B EIF1AD CHST14 CBX3 SLC20A1 ST3GAL1 UTP14C FPR1 HNRNPUL2 PPIE TRAIP BEGAIN TSC22D3 REPS1 PEG10 NUP35 LATS1 BRCA2
CASP5 ID3 GRB7 ZNF286B KIFBP EPHB4 DPF3 IPO8 ANP32E FMN1 EMG1 CNOT6L RNF167 PPIF PRM3 IFT70B LCOR MRPL30 RTRAF RBM19 HES1 NPC1 MAD1L1 SLC30A6 NR6A1
DDX18 SDHAF3 GTPBP1 ZNF524 TAS1R1 SCG5 TMED4 GNAI2 PLXNC1 CLP1 OTUD7B CEPT1 DYNC2I1 RBM8A THAP12 SNRPE CKAP2L HEXIM1 ZNF839 SPTLC1 LDB1 SMC4 SGK3 TM6SF1 CS
TMEM233 ZNF354B COG7 CYBRD1 TRIM66 XPNPEP1 RPN2 POLRMT SPDYC SRP14 DDX31 ELL ASTE1 EIF5A2 IL33R DNMT1 MARCHF7 RUFY1 WDR4 NANP SRP9 PSMA1 BPNT1 BARHL1 ATAD2B
SEMA3F CDIP1 ZNF771 DBNL CBX8 SYNGR2 SEL1L2 PACRGL TRDV1 ACTN4 SLC25A16 LSM6 MFAP4 PPP2R5B CCL24 WDR11 SAMD9 TRIAP1 ZBTB9 TOMM20L DOCK10 SRSF4 MARCHF5 ZMYM5 BAHCC1
DCUN1D2 DMRT2 MRPL32 DNAJC4 ERI1 SGK1 PPP1R3E GPR21 ANGEL1 PPP6R2 G3BP2 IRF6 EMC4 RIC1 ZBBX CALU CFAP20DC GTPBP3 GLCE SHC3 GDPD4 PXN KIF23 ZBTB39 POFUT1
NEMF RDH13 IPO9 MT1X NEK10 ZC3H8 CUL4A GREB1 C11orf68 HSPA1B SH3GL1 PSMD6 GNB1L FCHSD2 TMEM212 METTL25 ASDURF BBS4 ACKR2 PTP4A1 ATP6V0A1 ARID2 HARS2 STAM2 SLC11A2
ADPGK RHBDF2 NIPBL TSPO2 PSMC2 CNPY4 CENPC SRSF10 TTL ATG5 PAFAH2 TIPE2 PLA2G15 RNF8 PPP2R5E ANXA11 SCPEP1 ATP6V1G2-DDX39B CCRL2 RAD23B CDK1 SYBU TAS2R14 ATG4D INCENP
FAM162A TMEM273 MTF2 UCP2 ELOF1 ITGB1BP1 RPL10A MBTPS1 LTN1 RAD54B MYO1A RNH1 CSPP1 S100A12 TAF1D SH2D3C FANCE LARS2 TFCP2 STMP1 INPP5A ZNF749 PAPPA2 POP5 BRD9
ACTL6A MAPRE1 ZHX1-C8orf76 EPHB3 LARS1 NEMP1 ADIPOR2 ZSWIM1 PHF1 MAFG PDE4C EXOSC3 DPF2 MFSD8 NUMB ZNF91 NPAT ATF6B NOD1 DEF6 DNAH14 NIPAL3 CABP5 NEK1 NCKAP1L
SLC39A10 ZNF554 MILR1 BFAR INSR PEX16 LMAN1 PSMC4 TM7SF3 PGD PAK1IP1 CCS RHBDD2 FAM135A NUP155 PGAP2 BRMS1 TIMM50 DLL1 MED1 SYNGAP1 GNPDA1 GEMIN2 ZNF160 RFC5
PPP5D1P PDE7B THOC3 ZNF207 ANGPTL4 HECTD1 ZSCAN5C RPRD1A NPLOC4 EIF1 IFI44L PTPN4 SPRED2 MBLAC2 NLRC5 ZNF768 MGST2 RTN4IP1 STARD9 SLC6A6 ITCH GNG10 GPR85 ZFP36L2 CARNS1
UFD1 ABCD3 FBXO45 MINDY1 PURB DHX37 SEPTIN8 MATR3 ZNF774 EYA3 ZNF775 HIVEP2 ELAC2 MRPS7 KLRC4-KLRK1 TMEM248 GABARAPL1 ZNF230 USP34 C7 PHTF2 SNIP1 SFT2D3 GATA1 NOL7
DPH1 NFKBIL1 USP36 KCNJ2 PPP1R2 TSR1 GLOD4 AIP YIPF3 SAP30 ANKRD44 STIL MYCBP2 ALKBH2 GARS1 ABRAXAS1 ITSN2 PSPH ARHGEF1 TRIM35 ANKRD13C-DT HAS2 PBRM1 DFFA DNAJC25-GNG10
POLD4 PTGR2 ANAPC2 NAGA EEIG2 GZF1 TRAJ24 ANKRD13C TRAF3IP3 DHX40 SH3RF2 MFNG IQSEC1 HAUS8 HP1BP3 AKAP3 APH1A SLMAP IPCEF1 DDIT4 BKGD VPS37A ABT1 GALNT16 CCT5
IL1B TMEM242 ZNF225 NIF3L1 LAMTOR4 PIN4 ARL5B GRPEL2 HK1 CDC50A COQ5 NECAB3 ADSS2 ECH1 KCNJ5-AS1 PLA2G2A SPRR2D UBA6 HNRNPL FASTKD3 TFEB SYNGR1 CCDC112 CSF3 SGSM2
ETNK1 PER2 MAML2 CHCHD2 NAP1L1 GFM2 DDX10 PYCR3 KDM2A C2CD5 STK10 DDX28 LPIN2 SMARCAD1 DNM1L RAB11A FAM117B CENPE HARS1 CISD2 DLGAP5 TTC13 E2F1 PIAS2 ARL5C
NOL6 CFAP206 NEDD8-MDP1 GEMIN8 NRDE2 FBLL1 GAN NUF2 NUDT3 THAP11 ISG20L2 CDH17 OSER1 ULBP1 SPAG9 SCML1 SETDB2 TRAF2 RINT1 VPS9D1 HLA-DRB1 VPS4B ZNF354A EEF2KMT DOCK8
TICRR RPEL1 ZFP91 HSPB2-C11orf52 CENPQ WNT5B IL7 CRY2 TTLL5 LCORL DLAT FASTKD5 TNFRSF12A DUSP11 CHMP3 GPR137 KIF15 PSMD8 CASP8 TRAJ23 LIMA1 EIF4G1 COX11 FGGY EPB41
IAH1 H1-10 HSBP1 FHIP1B KMT2D EDDM13 ALG10 SMNDC1 PTPN22 PSMB1 CLMP SLC25A36 TEAD3 CCDC18 DNAJC1 SIRT4 TLR6 ARHGDIA KLK10 IL10RA RFC2 ZNF48 CLTC IDH3A GPR162
HERC1 HPS4 AOAH SLC22A4 C19orf12 NPM1 DCTPP1 SLFN14 TREM2 FAM219B C6orf62 CCDC159 PIGQ MARCHF3 SSBP1 HDAC1 H2AZ2 NAA25 NT5C2 LIN54 NUP153 OPA1 GTF2H4 DNAJC14 DDX39A
ANKRD45 UBAC2 PRKN ATP6AP1L CDC25C ZNF416 MCM9 PHB1 MRE11 TACR2 FSD1L GNA12 POLDIP3 LILRB4 KCNIP2 ZBTB48 CALML4 DESI2 AFG2A CENPX HDIP1 PGP RAVER1 FERMT3 EML2
GOLGB1 GMPPA SLC35F1 CCT7 PTPN18 USF1 STAT2 CARF NDRG3 SLU7 MYPOP E2F7 DUSP1 USP40 BUB1B EHHADH RPS6KA2 MBNL2 UBE2D2 DAD1 CFDP1 SLC6A19 RRP15 R3HDM2 SPDEF
INPP5B TRIB3 SPHK2 TCEANC2 RFX2 FKBPL CFAP251 CRTAP CEP20 ZNF697 EIF4EBP3 TUBB4B COQ2 ZNF841 C1orf52 SUN1 LPO ERG28 MAFA RBM42 NUBPL NEU1 UBE2R2 CPXM1 UBE2G1
POLR3B AKT1S1 ZMIZ1 UBE2V1 IGHMBP2 KCNN3 MACROD2 PROSER3 FYB1 FTSJ3 RPL18A RAB5A CLIC2 SLC19A2 TGM2 SFRP5 SNX17 RUBCN ZNHIT2 HBD IFT56 SLC25A37 DGKE ALDOC CPEB1
AMDHD2 SNRPD1 DRC12 SFXN3 PLCD3 RERE PLAAT5 FAM117A ENTPD7 CSF2RB ZNF585A C12orf60 CSTPP1 DDOST BLCAP MSH2 ZNF511-PRAP1 GSTA4 CYTIP ARL16 TOP1 TOB2 TARS1 TNFRSF21 ELK4
GDF15 CRKL FNDC4 CCNH MIGA2 PLEKHH3 TTC27 TMA7 RAPGEF6 MPZ ZNF821 PRR14 WDR27 RPS6KB1 IAPP SENP7 ZGRF1 MTNAP1 PMEL EXOC3L1 MZT2B IKZF4 CYP17A1 EXOSC2 FDFT1
PLA2G4D RPP25L GABARAPL2 ZBTB43 EMC6 PUM2 SLC1A5 FBXO5 UROS NAMPT ODAD1 KARS1 ANAPC10 C19orf47 SYMPK LRCOL1 STX16-NPEPL1 ELAVL1 C15orf40 ZNF584 JPT2 WHAMM HNRNPF APLF DDX47
MIDN ANKRD12 CPNE3 CNDP2 RUVBL2 TRMT13 FASTKD4 GOT1 H2AC21 GDF2 TM2D1 RHOD SAXO6 RIPK1 KIFC1 CELF3 RHOC DTL RPS3A PIP5KL1 SMIM12 AOPEP DPM1 CERS5 CNST
CDIN1 PCDH12 UBE2F EPHX3 NEDD9 RHPN1 NAF1 CHI3L2 SSRP1 TMEM39A TOR1A SSNA1 HDAC2 MICU2 TRPC1 TASOR2 LMNA TRUB2 EIF3H DMXL1 ICAM4 BSDC1 MCL1 RNF123 NAP1L4
PRPF4 COL9A2 PPP2R1A DNAJC3 RAB3C ABI1 ASH1L RAB3A PCBD2 B9D2 BRI3 SSBP2 METTL23 USP22 ICE1 FAM76A RASAL1 AGPAT4 CSF2RA ZNF433 PXYLP1 LY6K ZFAND3 DHX8 WDR19
HSPB2 ARL2BP PRPS1 IL6R DCP1B ADAMTS3 RBBP4 TTC33 CCDC102B FECH AARS2 ZNF184 MAN1B1 MZT1 DAZAP1 SRSF9 BBS9 CACNA1A ADISSP MCAT TTC32 FBXO32 ANKLE1 FCF1 CIMIP4
HEATR5A CEP170 PATL1 MED28 FAF1 TESC TMEM14B DENR DERL3 PHTF1 BIRC5 LEMD2 AK3 KIF20B ADRM1 DUSP10 GALK2 NDUFB4 H2BC5 SRM GRK2 PDZD7 IP6K1 NFATC2 RUNDC1
TLE4 SMIM10L1 ALG11 RPL39L ARAP2 MOB4 SLC25A25 TMC8 BCAS2 BPGM PLEKHA8 BMP7 HMOX2 CCNG1 CEP120 TNKS2 GATA6 TOX4 NIP7 TBC1D14 LMTK2 ZYG11A TRNAU1AP APLP2 FBXO25
ZNF816 HES6 NOC3L EIF4B MITD1 CHAC1 WNT2B CBX5 RNF168 WBP4 CPQ RPS19BP1 SMARCD2 SRBD1 GNB2 PVR CTDNEP1 TMEM144 PPP1R3F TTC1 IFIT1 MKNK1 FKBP5 SLC25A29 PCED1B
H2AC7 WDR12 CDV3 CCM2 ALOX5AP CIB1 METTL1 MRPL50 LINC02694 PRRC2A AP5Z1 COQ9 TRIM33 DPH5 MTRF1 CLDN23 C5AR2 FNDC3B STUM TSPYL4 RNF166 USP9X ZFP69 BRF2 VPS26B
ZFYVE16 ATF7IP CFAP54 UQCC4 ZNF843 GFAP C20orf141 LPCAT4 NPFF AKR1A1 DOP1A RAB4A PRPF6 DPYSL2 BET1 FIZ1 MTHFD1 PTPRO TYSND1 KRI1 CHID1 CDNF CWC25 TUBA4A HMGN5
SMG9 RPL26L1 TNS3 FYTTD1 CDC14B APBA3 SIRT1 FKBP15 SEC63 GOT2 NFKBIE LUC7L2 TSLIG3A TTC9C NTHL1 USP54 COX8A PRELID3B ZNF713 EIF2S2 BRSK1 ZSWIM8 N4BP2L2 THSD8 KCNQ4
POLD1 BCS1L GTPBP2 SNRPD2 CCT8 EXOC5 NCBP1 PPP2CB INTS9 CHFR ZNRF3 CHTF8 IVNS1ABP MDH2 PLEKHA3 MAP2K1 FXYD6 TTC5 PWWP3A BPHL AVIL SUDS3 KLHDC3 BECN1 PTH1R
PSMD4 ZBTB24 GAR1 KCTD17 RPL7A LRRC8A TMBIM6 ZCCHC4 CTNND1 IARS1 NR2F1 OGA ZNF384 SBNO2 TMEM102 MOS RBPMS ZHX1 TTC21B SACK1D CBFA2T3 PASK ZNF57 P4HB AHCY
ACSS2 MYO9B RHBDF1 UQCC1 DGKZ ARID1A MAPKBP1 SKI EIF1B GINS4 ASXL1 ACADSB TOR4A GIT2 ZNF142 RPL26 SUPT6H CCDC174 SLC25A13 GTPBP8 RARS2 PIK3R4 CIAO1 AFG3L2 RXRB
SLC25A19 CAMK2D RAB7B MTMR9 FLI1 TBX6 TRAPPC2 TTLL1 MROH1 CYLD CUL9 TIPIN DHRS11 QPCTL BCLAF1 PRPF39 PHF12 INO80B HAT1 TICAM2 RAD54L GPBP1L1 EXOC1 QSER1 EMC9
CRLF1 EXO1 DUSP22 RPUSD4 BTRC RASGEF1C GBF1 ECT2 NLRX1 FAM131A ACHE LEO1 HSD17B11 MRPL17 IVD TSN PLXDC1 GLG1 FTO SIKE1 BLVRA ZFYVE1 DNAI1 NDUFB10 FBXO9
INPPL1 SLC16A11 ARMC1 TSGA10 PGK1 C5orf47 AQP7 ZNF527 SNAPC5 TSC2 SELENOT KLF16 TPRA1 ENOX2 METTL2A MAP3K10 LSM4 NFE2 TMED7 PARK7 SEPTIN9 RPGRIP1L ZSCAN2 SLC4A1 TAF13
GID8 KEAP1 TIMM10B MRPL41 GPR37 IL34 HERC5 OTUD1 ABHD18 AXDND1 DRC9 RPUSD2 GATA3 PRPF19 CSDE1 KIF18B TNRC6B INTS15 DDX11 CCL5 CFAP184 FMR1 PKN1 OAS3 RPS11
SNAP23 ZNF513 VPS26C RAB14 ALKBH6 RNF11 H2BC21 STAT1 CFAP36 ZNF3 DDX42 ITGA5 UNC13B TPM3 ETV1 ABLIM2 TRIM67 SKP2 ATP2B4 SDE2 PTTG1 YIF1B TARS2 CDC23 FMC1
CD8A RNF141 SLA2 SMIM26 MYLK DHRS7 IFT46 HNRNPUL1 ZCCHC2 ALAD YLPM1 SLC25A44 UBR2 DMWD PA2G4 MDH1B LRRC23 CNPY2 ALKBH8 TMEM116 PDCD7 MAP3K5 PLEKHM1 ALDH1A2 FAM216A
EAPP ZFTRAF1 SAMD9L EGLN2 GINM1 EFHB TUBA1C HS2ST1 ZNF724 KRTCAP2 TNFRSF19 CD59 TTC19 SUGP2 PSMD11 CCDC83 SPC24 TBL3 NRBF2 CYP46A1 TOMM5 AP2S1 PSMD5 CENPF RELCH
ZNF226 CEP350 SAR1A MFSD12 ENPP2 COX16 GYS1 TACC1 TAMM41 ALG3 METTL22 CHRNE TIMM9 THOP1 WDR31 ZNF35 XKR9 NUBP2 ERCC5 FOXO4 TSEN2 INSRR CKS2 MICALL2 DISP2
BCL2L2 TBL1XR1 ATAD5 L3MBTL2 RAB31 AP4B1 OAS2 STK38 OFD1 C6orf89 SEMA6C SDHB SRPRB ACOT8 RNF215 FOXD4L1 ZZZ3 TYMP DHX36 STXBP1 CALM3 PRPF8 EID2 GPA33 SYF2
STK4 CASP9 NDUFAF6 THAP9 BRME1 ABCF2 ITGAE EIF4E2 DHX15 SLC25A11 QTGAL RNF41 TOMM40 DCAF15 AK2 PTH PGBD3 EXOC6 LSP1 CEP78 HINT2 NUDT1 PARP1 SCRT1 PFDN4
LHFPL1 PRKACA CPED1 PIM1 KRT80 NDFIP1 AURKA WDSUB1 PSMC6 PBLD STYXL1 PCSK1 C11orf65 TTC21A ARHGAP45 RPS15A TMEFF1 ART4 RAB27A SPTY2D1 CTTNBP2 IER5L TDP2 WASF1 ANKRD17
AK9 JUP MOB1B UTP15 ILKAP RCSD1 TMUB2 DUXB TRMT44 RAB21 GYPB INPP5F ATN1 SMAP2 TSR3 TRIP10 USP39 GSG1 UTP6 ADAT2 ARAP1 ZNF425 TTLL7 PDCD10 PET100
WDHD1 SRSF11 APOL2 YWHAQ ELF1 ZNF709 LIN7C PSMD2 EARS2 CEP85 LTB4R ILF3 TNFRSF11A SAR1B FXR2 HERC3 ACP3 ADNP SLC18B1 STX16 ENY2 UROD B4GALT3 COX7C CARM1
EDRF1 FLYWCH2 PLD6 HNRNPH3 MRPL55 PLCG2 GOLGA5 CDK5RAP1 WDR36 ZW10 CLPB TDRD7 NIBAN2 NAA40 ZNF227 ZNF622 RPL36A C2orf92 SPA17 KMT2E AGT ERI3 GLO1 LINGO1 CLIP2
CD164 GNG5 FER TFAP4 DCDC2 TRIT1 GPANK1 HBS1L PPP6R1 GRINA IL1R2 TRAF7 GRAMD4 DCAF1 PSMA5 ZNF302 MAP2K2 CCDC47 ZNF587B MAPKAP1 UGGT1 DNMT3A CRYGN DROSHA SLC2A9
UBE3A MKRN1 IKZF5 ACTN1 CASK DYM MRPS18A SELENOF STRN4 UMODL1 CDCA8 APOBEC3D ZNF185 TMEM128 CCDC51 KIAA0319L ATP5PO ETFDH SBDS ADHFE1 HCN3 NDUFA7 KATNA1 OAT RSAD2
